# DIC in newborn

Organism: Rattus norvegicus
Source: Alliance of Genome Resources disease annotations
Evidence codes: IEA electronic annotation

Associated genes (1):
- F3 (coagulation factor III, tissue factor): marker via orthology, IEA based on F3 (Hsa)

Identifier: DOID:11246
Synonyms: disseminated intravascular coagulation in newborn
Parent terms: is a disseminated intravascular coagulation
